Organism: Mus musculus
Source: miEAA, NPInter mature

microRNAs (18):
mmu-miR-106a-5p mmu-miR-106b-3p mmu-miR-1197-3p mmu-miR-17-3p mmu-miR-1956 mmu-miR-203-3p mmu-miR-20a-3p mmu-miR-20b-3p mmu-miR-27a-3p mmu-miR-27b-3p mmu-miR-297a-5p mmu-miR-297b-3p mmu-miR-297c-3p mmu-miR-33-3p mmu-miR-673-3p mmu-miR-674-3p mmu-miR-693-3p mmu-miR-93-3p

microRNA set: Tmcc3
